Organism: Aspergillus nidulans FGSC A4
Source: Gene Ontology annotations
Aspect: biological process
Evidence codes: IEA electronic annotation

Genes annotated directly (1):
- ANIA_04384: involved in, IEA

GO term: dihydrofolate biosynthetic process
The chemical reactions and pathways resulting in the formation of dihydrofolate, the dihydroxylated derivative of folate.
Identifier: GO:0006761
Synonyms: 7,8-dihydrofolate biosynthesis; 7,8-dihydrofolate biosynthetic process; dihydrofolate anabolism; dihydrofolate biosynthesis; dihydrofolate formation; dihydrofolate synthesis
Parent terms: is a folic acid-containing compound biosynthetic process; is a dicarboxylic acid biosynthetic process; is a dihydrofolate metabolic process
